Organism: Homo sapiens
Source: miEAA, miRPathDB GO Biological process mature

microRNAs (5):
- hsa-miR-130a-3p
- hsa-miR-4328
- hsa-miR-520d-5p
- hsa-miR-524-5p
- hsa-miR-6074

microRNA set: rhythmic synaptic transmission
